negative regulation of canonical NF-kappaB signal transduction
Dictyostelium discoideum, Gene Ontology annotations

Any process that stops, prevents, or reduces the frequency, rate or extent of a canonical NF-kappaB signaling cascade.

Identifier: GO:0043124
Synonyms: down regulation of I-kappaB kinase/NF-kappaB cascade; down-regulation of I-kappaB kinase/NF-kappaB cascade; downregulation of I-kappaB kinase/NF-kappaB cascade; inhibition of I-kappaB kinase/NF-kappaB cascade; negative regulation of I-kappaB kinase/NF-kappaB cascade; negative regulation of I-kappaB kinase/NF-kappaB signaling
Parent terms: is a regulation of canonical NF-kappaB signal transduction; is a negative regulation of intracellular signal transduction
Regulates: negatively regulates canonical NF-kappaB signal transduction
Aspect: biological process
Evidence codes: ISS sequence or structural similarity

Genes annotated directly (1):
- prmt2 (protein arginine methyltransferase): involved in, ISS
